Organism: Rattus norvegicus
Source: Gene Ontology annotations
Aspect: molecular function
Evidence codes: IBA biological aspect of ancestor; IDA direct assay; IEA electronic annotation; IPI physical interaction; ISO sequence orthology; ISS sequence or structural similarity

Genes annotated directly (11):
- Arpc2 (actin related protein 2/3 complex, subunit 2): enables, IDA PMID:22689987
- Whamm (WASP homolog associated with actin, golgi membranes and microtubules): enables, IBA; IEA; ISO
- Dnai3 (dynein axonemal intermediate chain 3): enables, IEA; ISO
- Cttn (cortactin): enables, IPI with Arpc2, Arpc1b PMID:18775315
- Coro1b (coronin 1B): enables, IPI with Arpc2, Arpc1b PMID:18775315; IPI with UniProtKB:P85970 PMID:22619279; ISO
- Snx9 (sorting nexin 9): enables, IEA; ISO
- Avil (advillin): enables, ISS; IEA; ISO
- Gmfb (glia maturation factor, beta): enables, IEA; IBA
- Pick1 (protein interacting with PRKCA 1): enables, IDA PMID:18297063
- Iqgap2 (IQ motif containing GTPase activating protein 2): enables, ISO
- Gmfg (glia maturation factor, gamma): enables, IEA; IBA

Genes annotated directly: enables, IBA (4):
- Wasf1 (WASP family member 1)
- Nckipsd (NCK interacting protein with SH3 domain)
- Jmy (junction mediating and regulatory protein, p53 cofactor)
- Wasf3 (WASP family member 3)

GO term: Arp2/3 complex binding
Binding to an Arp2/3 complex, a protein complex that contains two actin-related proteins, Arp2 and Arp3, and five novel proteins (ARPC1-5).
Identifier: GO:0071933
Parent terms: is a protein-containing complex binding
